TG(16:1(9Z)/22:2(13Z,16Z)/18:4(6Z,9Z,12Z,15Z))
Homo sapiens, Harmonizome dataset HMDB Metabolites of Enzymes

Link: http://www.hmdb.ca/metabolites/HMDB48869
Set type: metabolite
Association: protein-metabolite associations by manual literature curation
Measurement: association by literature curation

Genes (34):
- DGAT2 (diacylglycerol O-acyltransferase 2)
- CPT1B (carnitine palmitoyltransferase 1B)
- CETP (cholesteryl ester transfer protein)
- APOA1 (apolipoprotein A1)
- SLC27A1 (solute carrier family 27 member 1)
- APOB (apolipoprotein B)
- PNLIP (pancreatic lipase)
- PNPLA4 (patatin like domain 4, phospholipase and triacylglycerol lipase)
- LIPE (lipase E, hormone sensitive type)
- CEL (carboxyl ester lipase)
- LPL (lipoprotein lipase)
- P4HB (prolyl 4-hydroxylase subunit beta)
- CPT2 (carnitine palmitoyltransferase 2)
- PNLIPRP2 (pancreatic lipase related protein 2 (gene/pseudogene))
- MOGAT2 (monoacylglycerol O-acyltransferase 2)
- LIPA (lipase A, lysosomal acid type)
- MOGAT1 (monoacylglycerol O-acyltransferase 1)
- CPT1A (carnitine palmitoyltransferase 1A)
- LIPG (lipase G, endothelial type)
- CES1 (carboxylesterase 1)
- APOA4 (apolipoprotein A4)
- MTTP (microsomal triglyceride transfer protein)
- PNPLA3 (patatin like domain 3, 1-acylglycerol-3-phosphate O-acyltransferase)
- LIPF (lipase F, gastric type)
- PLB1 (phospholipase B1)
- APOE (apolipoprotein E)
- LIPC (lipase C, hepatic type)
- DGAT1 (diacylglycerol O-acyltransferase 1)
- PNLIPRP1 (pancreatic lipase related protein 1)
- APOA5 (apolipoprotein A5)
- CD36 (CD36 molecule (CD36 blood group))
- APOC3 (apolipoprotein C3)
- MOGAT3 (monoacylglycerol O-acyltransferase 3)
- MGLL (monoglyceride lipase)
